GO term: cytoskeletal protein-membrane anchor activity
Species: Candida albicans SC5314
Database: Gene Ontology annotations
Description: The binding activity of a molecule that brings together a cytoskeletal protein or protein complex and a plasma membrane lipid or membrane-associated protein, in order to maintain the localization of the cytoskeleton at a specific cortical membrane location.
Identifier: GO:0106006
Synonyms: cytoskeletal protein to membrane recruiting activity
Parent terms: is a cytoskeletal adaptor activity; is a protein-membrane adaptor activity
Aspect: molecular function
Evidence codes: IBA biological aspect of ancestor; IEA electronic annotation

Genes annotated directly (4):
- BZZ1 (Bzz1p): enables, IEA
- CAALFM_C407080CA (uncharacterized protein): contributes to, IBA
- CAALFM_CR07220CA (uncharacterized protein): contributes to, IBA
- HOF1 (formin-binding protein): enables, IEA
